Organism: Mus musculus (genes given as human orthologs)
Source: Harmonizome dataset MPO Gene-Phenotype Associations
Set type: phenotype
Association: gene-phenotype associations from phenotyping studies of knockout mice
Measurement: association by various assays depending on phenotype

Genes (206):
LRRK1 INPP5D JDP2 SIGLEC15 ID1 HSPG2 NOS1 ACAN RPS6KA3 GALNT3 CTSV MEPE FGF23 OCLN BGN CEBPB WWOX SLC5A2 IL10 ACKR1 IGF1 CD47 SLC39A13 IL20RA SPP1
DLL3 PRKD3 GATA1 EBF1 CTHRC1 CST5 CCN2 APOE CCR2 PRDM5 IRAK3 SH3BP2 IRS1 FZD9 PLCG2 THRA MMP9 IL6 ROR2 INPP4B CALCB SLC5A1 GHR ANO6 SUCO
PCOLCE ABHD5 SMURF1 TWSG1 TOB1 MIA3 NBR1 NFIX TOB2 ENPP1 IBSP SATB2 CYP19A1 TNFRSF11A VCP PYY ZMPSTE24 PHOSPHO1 PHF20 NACA CIT NFKB2 TNFRSF11B TMEM119 FOS
MMP2 HIVEP3 FAM107B MSX2 IGHM CLCN7 FOXN1 MIGA2 GAB2 LBR HCST ACP2 IGF2 PTHLH MITF ADIPOQ TYROBP FIG4 SRC CSF1 AGTR2 CNMD KL PRRX1 PAPSS2
KLF10 VDR CHSY1 ANKH PTPN2 MCPH1 CLEC2D COL10A1 COL11A1 ZDHHC13 RASSF2 BGLAP SLC39A14 PTPRE FBN1 RUNX2 FGFR3 ITGB3 CD40LG IHH PTH PDK4 PHEX NPR3 DCSTAMP
SQSTM1 GALC AGER COL2A1 CDC25A IL6ST ITGB2 GCM2 NLRP3 SPARC XYLT1 EGR1 CASP3 EIF4E3 COL1A2 THRB NOS3 CREB3L1 SOST SFRP1 GPR55 OSTM1 CD68 EBF2 CLDN18
IAPP ABCB4 CAV1 CTSK SMPD3 MMP13 FAM20C CNOT3 NPR2 FBLIM1 PDIA3 STAT1 FARP2 CHAD NCOR2 POSTN QRFPR ATF4 SLC34A1 AKR1A1 PPARG LTBP3 NPY2R PGR CSF1R
MGP TNF NOS2 ESRRA GSK3B LMNA PKD1 TMEM64 TNFSF11 PLXNA1 SGPL1 CRTAP JAK1 TCIRG1 KITLG MMP14 ISG15 ACP5 CISD2 TRPV5 SBNO2 HTRA1 CCN3 AMPD3 PRKACA
GPR65 LRP5 NFE2 SNAPC4 CD40 GNPTAB

Gene list: abnormal trabecular bone morphology
Abnormal structure or form of trabecular bone. (Human Phenotype Ontology, HP_0100671)
Link: http://www.informatics.jax.org/searches/Phat.cgi?id=MP:0000130
